SEMA6A
Homo sapiens, miEAA, NPInter mature

microRNAs (39):
hsa-miR-890, hsa-miR-548c-3p, hsa-miR-211-5p, hsa-miR-1323, hsa-miR-216a-3p, hsa-miR-200a-3p, hsa-miR-320d, hsa-miR-3120-3p, hsa-miR-548o-3p, hsa-miR-29c-3p, hsa-miR-204-5p, hsa-miR-16-1-3p, hsa-miR-3681-3p, hsa-miR-545-3p, hsa-miR-500a-3p, hsa-miR-29a-3p, hsa-miR-320c, hsa-miR-141-3p, hsa-miR-103a-2-5p, hsa-miR-107, hsa-miR-320b, hsa-miR-144-3p, hsa-miR-3065-3p, hsa-miR-27b-3p, hsa-miR-3163,
hsa-miR-128-3p, hsa-miR-194-5p, hsa-miR-891a-5p, hsa-miR-544a, hsa-miR-639, hsa-miR-432-3p, hsa-miR-548p, hsa-miR-26b-3p, hsa-miR-320a-3p, hsa-miR-27a-3p, hsa-miR-637, hsa-miR-4312, hsa-miR-19a-3p, hsa-miR-501-3p
